Organism: Homo sapiens
Source: Gene Ontology annotations
Aspect: molecular function
Evidence codes: EXP inferred from experiment; IDA direct assay; IEA electronic annotation

Genes annotated directly (2):
- HDAC2 (histone deacetylase 2): enables, IDA PMID:29192674; IEA
- HDAC3 (histone deacetylase 3): enables, IDA PMID:29192674; EXP PMID:35044827; IEA

GO term: protein de-2-hydroxyisobutyrylase activity
Catalysis of the reaction: H2O + N6-(2-hydroxyisobutanoyl)-L-lysyl-[protein] = 2-hydroxy-2-methylpropanoate + L-lysyl-[protein].
Identifier: GO:0160010
Parent terms: is a hydrolase activity, acting on carbon-nitrogen (but not peptide) bonds, in linear amides
